D-glucose transmembrane transporter activity
Macaca mulatta, Gene Ontology annotations

Enables the transfer of the D-enantiomer of the hexose monosaccharide glucose from one side of a membrane to the other.

Identifier: GO:0055056
Parent terms: is a hexose transmembrane transporter activity
Child terms with annotated genes: D-glucose:proton symporter activity (2); D-glucose:sodium symporter activity (3)
Aspect: molecular function
Evidence codes: IBA biological aspect of ancestor; IEA electronic annotation

Genes annotated directly (5):
- SLC2A5 (solute carrier family 2 member 5): enables, IBA
- SLC2A7 (solute carrier family 2 member 7): enables, IBA; IEA
- SLC2A9 (solute carrier family 2 member 9): enables, IBA; IEA
- SLC2A4 (solute carrier family 2 member 4): enables, IBA; IEA
- SLC2A12 (solute carrier family 2 member 12): enables, IBA

Genes annotated directly: enables, IEA; IBA (6):
LOC715795 SLC2A1 SLC2A10 SLC2A2 SLC2A3 SLC2A8

Genes annotated directly: enables, IEA (5):
- FDFT1 (farnesyl-diphosphate farnesyltransferase 1)
- MIF (macrophage migration inhibitory factor)
- SLC2A11 (solute carrier family 2 member 11)
- SLC5A1 (solute carrier family 5 member 1)
- SLC5A2 (solute carrier family 5 member 2)

Further genes annotated to more specific terms (3):
SLC45A1 SLC45A2 SLC5A3
